FPGT (Homo sapiens): relations recorded in curated interaction databases

FPGT interacts with MAX (BIND) [PMID 12808131]; NLN (BioGRID) [PMID 22939629]; SLAMF6 (BioGRID) [PMID 33961781]; ZNF691 (BioGRID) [PMID 33961781].